HDHD5 (Homo sapiens): relations recorded in curated interaction databases

HDHD5 interacts with AIFM1 (BioGRID) [PMID 33961781]; ALDH9A1 (BioGRID) [PMID 24981860]; AMACR (BioGRID) [PMID 33961781]; BCL2L14 (IntAct/BioGRID) [PMID 30833792]; CCNF (BioGRID) [PMID 36114006]; CDKN3 (BioGRID) [PMID 27432908]; CFTR (IntAct) [PMID 36012204]; CLEC16A (BioGRID) [PMID 36538041]; CLPP (BioGRID) [PMID 32628020]; ECH1 (BioGRID) [PMID 27499296]; EFTUD2 (BioGRID) [PMID 28515276]; EGLN3 (BioGRID) [PMID 26972000]; EP300 (BioGRID) [PMID 33742100]; FAHD1 (BioGRID) [PMID 33961781]; FAM174A (BioGRID) [PMID 33961781]; FBXW7 (BioGRID) [PMID 33658012]; FOXRED1 (BioGRID) [PMID 25678554]; GPR45 (BioGRID) [PMID 33961781]; HSPD1 (IntAct/BioGRID) [PMID 28514442, 29568061, 33961781]; IL12RB1 (BioGRID) [PMID 33961781]; IRF2 (IntAct/BioGRID) [PMID 30833792]; KIF20A (BioGRID) [PMID 31586073]; KLK5 (BioGRID) [PMID 33961781]; LGALS9 (BioGRID) [PMID 31995728]; LRRK2 (IntAct) [PMID 31046837].
HDHD5 interacts with LTA (BioGRID) [PMID 33961781]; MGARP (BioGRID) [PMID 33961781]; MRPL58 (IntAct/BioGRID) [PMID 20186120]; MRPS2 (BioGRID) [PMID 33961781]; MRPS24 (BioGRID) [PMID 33961781]; MSRB2 (BioGRID) [PMID 27499296]; MTG2 (BioGRID) [PMID 32877691]; NANOG (BioGRID) [PMID 26687479]; NDUFS7 (BioGRID) [PMID 33961781]; NIPSNAP3A (BioGRID) [PMID 33961781]; NT5C3A (IntAct/BioGRID) [PMID 30833792]; NTNG1 (BioGRID) [PMID 33961781]; PDHA1 (BioGRID) [PMID 34079125]; PDK3 (IntAct/BioGRID) [PMID 27499296, 28514442, 33961781]; PLEKHA4 (BioGRID) [PMID 31091453]; PMPCA (BioGRID) [PMID 27499296]; PMPCB (BioGRID) [PMID 27499296]; POLDIP2 (BioGRID) [PMID 27499296]; POU5F1 (BioGRID) [PMID 26687479]; PRKN (BioGRID) [PMID 35256949]; PRTN3 (BioGRID) [PMID 33961781]; RAMP3 (BioGRID) [PMID 33961781]; RASL10B (BioGRID) [PMID 33961781]; RECQL4 (BioGRID) [PMID 29229926]; SHBG (BIND/BioGRID/HPRD) [PMID 15862967].
HDHD5 interacts with SIRT4 (IntAct) [PMID 25525879]; SLC25A10 (BioGRID) [PMID 33961781]; SMDT1 (BioGRID) [PMID 33961781]; SSH3 (BioGRID) [PMID 27432908]; TAFAZZIN (BioGRID) [PMID 33961781]; TIMM44 (BioGRID) [PMID 27499296]; TMEM25 (BioGRID) [PMID 33961781]; TMEM9 (BioGRID) [PMID 33961781]; TNFRSF10A (IntAct/BioGRID) [PMID 30833792]; TNFSF8 (BioGRID) [PMID 33961781]; TRIM14 (BioGRID) [PMID 29053956]; TRIM28 (BioGRID) [PMID 29955894]; TRIM67 (BioGRID) [PMID 36215168]; UQCRFS1 (BioGRID) [PMID 33961781]; WIPI1 (BioGRID) [PMID 33499712]; YARS2 (BioGRID) [PMID 33961781].